Organism: Canis lupus familiaris
Source: Gene Ontology annotations
Aspect: biological process
Evidence codes: IBA biological aspect of ancestor; IEA electronic annotation

Genes annotated directly (5):
- SRARP (steroid receptor associated and regulated protein): involved in, IBA; IEA
- FOXA1 (forkhead box A1): involved in, IEA
- PAGR1 (PAXIP1 associated glutamate rich protein 1): involved in, IBA; IEA
- KMT2D (lysine methyltransferase 2D): involved in, IEA
- WBP2 (WW domain binding protein 2): involved in, IEA

GO term: positive regulation of intracellular estrogen receptor signaling pathway
Any process that activates or increases the frequency, rate or extent of the activity of an intracellular estrogen receptor signaling pathway.
Identifier: GO:0033148
Parent terms: is a positive regulation of intracellular steroid hormone receptor signaling pathway; is a regulation of intracellular estrogen receptor signaling pathway
Regulates: positively regulates estrogen receptor signaling pathway
